# spermatogenic failure 63

Organism: Caenorhabditis elegans
Source: Alliance of Genome Resources disease annotations
Evidence codes: IEA electronic annotation

A spermatogenic failure characterized by male infertility due to severe oligozoospermia with markedly reduced progressive sperm motility that has material basis in homozygous or compound heterozygous mutation in the RPL10L gene on chromosome 14q21.2.

Associated genes (1):
- rpl-10L (Large ribosomal subunit protein uL16): implicated via orthology, IEA based on RPL10L (Hsa)

Identifier: DOID:0112356
Synonyms: SPGF63
Parent terms: is a autosomal recessive disease; is a spermatogenic failure
